translation regulator activity
Homo sapiens, Harmonizome dataset GO Molecular Function Annotations 2015

Any molecular function involved in the initiation, activation, perpetuation, repression or termination of polypeptide synthesis at the ribosome. (Gene Ontology, GO_0045182)

Link: http://amigo.geneontology.org/amigo/term/GO:0045182
Set type: molecular function

Genes (33):
- TRIM71 (tripartite motif containing 71)
- IREB2 (iron responsive element binding protein 2)
- EIF4EBP3 (eukaryotic translation initiation factor 4E binding protein 3)
- PAIP2B (poly(A) binding protein interacting protein 2B)
- PURA (purine rich element binding protein A)
- RPS9 (ribosomal protein S9)
- ZNF540 (zinc finger protein 540)
- CELF4 (CUGBP Elav-like family member 4)
- CPEB1 (cytoplasmic polyadenylation element binding protein 1)
- RPS27L (ribosomal protein S27 like)
- DAZL (deleted in azoospermia like)
- EIF4EBP1 (eukaryotic translation initiation factor 4E binding protein 1)
- LARP1 (La ribonucleoprotein 1, translational regulator)
- IGF2BP2 (insulin like growth factor 2 mRNA binding protein 2)
- CELF1 (CUGBP Elav-like family member 1)
- IGF2BP3 (insulin like growth factor 2 mRNA binding protein 3)
- EIF4EBP2 (eukaryotic translation initiation factor 4E binding protein 2)
- PABPC1 (poly(A) binding protein cytoplasmic 1)
- BOLL (boule RNA binding protein)
- RPS14 (ribosomal protein S14)
- YBX2 (Y-box binding protein 2)
- PAIP2 (poly(A) binding protein interacting protein 2)
- NANOS1 (nanos C2HC-type zinc finger 1)
- CPEB2 (cytoplasmic polyadenylation element binding protein 2)
- IGF2BP1 (insulin like growth factor 2 mRNA binding protein 1)
- NEURL1 (neuralized E3 ubiquitin protein ligase 1)
- AIRE (autoimmune regulator)
- RARA (retinoic acid receptor alpha)
- CPEB3 (cytoplasmic polyadenylation element binding protein 3)
- DAZ1 (deleted in azoospermia 1)
- CIRBP (cold inducible RNA binding protein)
- PAIP1 (poly(A) binding protein interacting protein 1)
- SAMD4A (sterile alpha motif domain containing 4A)
